Set: adrenal gland development
Species: Homo sapiens
Database: Harmonizome dataset GO Biological Process Annotations 2015
Description: The process whose specific outcome is the progression of the adrenal gland over time, from its formation to the mature structure. This gland can either be a discrete structure located bilaterally above each kidney, or a cluster of cells in the head kidney that perform the functions of the adrenal gland. In either case, this organ consists of two cells types, aminergic chromaffin cells and steroidogenic cortical cells. (Gene Ontology, GO_0030325)
Link: http://amigo.geneontology.org/amigo/term/GO:0030325
Set type: biological process

Genes (23):
APOA1 ARID5B CDKN1C CRH CRHR1 CYP17A1 DKK3 FSTL3 LY6E MDK NF1 NR0B1 NR3C1 NR5A1 PBX1 PDGFRA PDGFRB SALL1 STRA6 TSPO WNT11 WNT4 WT1
